Organism: Caenorhabditis elegans
Source: Gene Ontology annotations
Aspect: molecular function
Evidence codes: IBA biological aspect of ancestor; IDA direct assay; IEA electronic annotation

Genes annotated directly (2):
- vhp-1 (Tyrosine-protein phosphatase vhp-1;protein-tyrosine-phosphatase): enables, IDA PMID:15116070; IEA; IBA
- lip-1 (Dual specificity protein phosphatase lip-1): enables, IEA; IBA

GO term: MAP kinase tyrosine/serine/threonine phosphatase activity
Catalysis of the reaction: MAP kinase serine/threonine/tyrosine phosphate + H2O = MAP kinase serine/threonine/tyrosine + phosphate.
Identifier: GO:0017017
Synonyms: dual-specificity MAP kinase phosphatase activity
Parent terms: is a protein tyrosine/serine/threonine phosphatase activity; is a MAP kinase phosphatase activity
